microRNA set: positive regulation of cell division
Species: Homo sapiens
Database: miEAA, miRPathDB GO Biological process mature

microRNAs (7):
- hsa-miR-200c-3p
- hsa-miR-200b-3p
- hsa-miR-107
- hsa-miR-155-5p
- hsa-miR-320c
- hsa-miR-140-5p
- hsa-miR-29b-3p
